Organism: Nakaseomyces glabratus CBS 138
Source: Gene Ontology annotations
Aspect: cellular component
Evidence codes: IEA electronic annotation

Genes annotated directly (1):
- CAGL0H09438g: located in, IEA

GO term: nuclear microtubule
Any microtubule in the nucleus of a cell.
Identifier: GO:0005880
Parent terms: is a microtubule; part of nucleus
